# negative regulation of oxidative stress-induced neuron death

Organism: Homo sapiens
Source: Harmonizome dataset GO Biological Process Annotations
Set type: biological process
Association: gene-biological process associations from curated gene annotations
Measurement: association by literature curation

Any process that stops, prevents or reduces the frequency, rate or extent of oxidative stress-induced neuron death. (Gene Ontology, GO_1903204)

Genes (7):
HIF1A PINK1 ATF4 RACK1 PRKN NONO PARK7

Link: http://amigo.geneontology.org/amigo/term/GO:1903204
